GO term: basement membrane assembly
Species: Bos taurus
Database: Gene Ontology annotations
Description: The aggregation, arrangement and bonding together of a set of components to form a basement membrane, a part of the extracellular region that consists of a thin layer of dense material found in various animal tissues interposed between the cells and the adjacent connective tissue.
Identifier: GO:0070831
Parent terms: is a basement membrane organization; is a extracellular matrix assembly
Aspect: biological process
Evidence codes: IBA biological aspect of ancestor; IEA electronic annotation

Genes annotated directly (1):
- PXDN (peroxidasin): involved in, IBA; IEA

Genes annotated directly: involved in, IBA (5):
- LAMB1 (laminin subunit beta 1)
- LAMB2 (laminin, beta 2 (laminin S))
- LAMB3 (laminin subunit beta 3)
- LAMB4
- MEGF9 (multiple EGF like domains 9)
